Organism: Caenorhabditis elegans
Source: WormEnrichr library RNAi Phenotypes WormBase 2018
Set type: genes associated with a phenotype

Genes (1369):
rpl-35 mat-3 nurf-1 vars-1 copa-1 hlh-30 cyc-1 erfa-1 cct-4 lev-11 nmt-1 dnj-13 sdc-2 rsr-2 unc-120 nduc-2 pro-1 perm-2 F54D1.6 C47E8.11 his-35 lin-29 hnd-1 rplp-0 arx-4
cct-2 dut-1 rps-21 nspb-4 rps-24 spcs-3 rpl-7A spt-5 Y57E12AL.6 mec-12 sox-2 nipi-3 prp-40 C47G2.3 tkt-1 samp-1 rpl-17 F13B12.1 D1007.4 apc-17 emb-9 unc-45 rpb-3 algn-8 vha-8
vha-13 qua-1 Y95D11A.1 ogdh-1 csn-6 nemp-1 xrn-2 hrpu-1 mel-28 capg-1 sec-11 pop-1 nath-10 pfd-2 Y54H5A.2 copz-1 ints-2 cyn-15 lsy-2 frm-1 snpc-3.4 ndab-2 lpd-2 gen-1 asns-1
xpo-1 ddx-46 tomm-40 cyl-1 clec-178 rps-29 csn-4 zfp-1 nspb-1 gck-1 cye-1 cyb-3 mom-2 sos-1 mig-6 lag-1 Y42H9B.3 mup-4 Y75B8A.33 ZK1127.5 vit-3 spo-11 gdh-1 fbf-1 syf-3
drh-3 cgh-1 uba-1 F37C12.14 met-1 rps-9 alg-1 eif-1.A iff-1 spcs-2 ran-1 inx-9 C53D5.5 ost-1 snr-3 cdc-5L pmt-2 algn-1 rbx-2 wve-1 snpc-4 mrps-22 stim-1 tpa-1 B0545.4
vps-26 grl-17 dgtr-1 tag-335 rpl-31 nono-1 nsf-1 F43E2.1 emb-8 adsl-1 his-57 ima-3 pole-1 his-39 Y73B3A.18 sig-7 let-413 rpl-30 pde-5 F38A1.8 his-1 dyn-1 cul-1 pars-1 nssp-4
ttr-14 his-61 hcp-3 cfim-2 his-60 F57B10.8 gop-2 snx-1 syx-4 rpn-1 rpn-2 gsp-1 tbb-1 his-21 ehbp-1 F15D3.4 pbs-7 uvs-1 K04C2.8 attf-3 din-1 gas-1 rae-1 pha-1 hop-1
T28D6.5 mcm-3 cdc-42 vha-1 rpc-25 his-25 puf-12 baf-1 cul-5 scc-1 cox-6A his-17 egg-5 ptc-2 his-11 gpa-16 nstp-10 ptc-1 pho-1 cdt-2 smn-1 sft-4 mrps-30 let-754 umps-1
ZK856.11 pap-1 tir-1 emb-27 sas-4 F22G12.3 rpl-37.2 skn-1 rpoa-12 rnp-4 mom-5 nstp-6 kin-19 C53H9.2 rpn-5 sams-3 pole-2 algn-11 rps-27A vha-17 tbc-2 rgr-1 swsn-1 syx-18 noca-1
Y45F10D.7 hlh-2 klf-3 cct-5 his-3 nra-1 sec-24.1 ccdc-55 perm-5 spin-2 inx-16 nst-1 rpl-22 mrg-1 mltn-5 mrpl-54 arf-1 cct-6 lsy-22 syf-2 his-44 gtnt-39 mys-1 iff-2 hsp-6
sep-1 dsh-2 gbf-1 rpn-3 C37C3.2 spcs-1 pigv-1 sec-12 nbs-1 rack-1 K01G5.10 ZK632.11 F13E6.2 tag-234 Y38E10A.24 nspb-3 npp-3 dhfr-1 ins-22 sec-8 sec-31 Y57A10A.27 hmg-3 T22H9.1 ndub-7
rpl-7 mlc-1 Y38E10A.3 F49C12.12 rpl-21 T25G3.3 Y71G12B.30 nol-58 mrps-18B eif-2gamma Y65B4A.8 moa-2 C06E7.4 vha-10 spdl-1 rpl-6 par-1 tars-1 rpa-2 rpb-12 mcm-2 tufm-1 mdt-19 skr-10 arx-7
ZC376.8 kin-18 hut-1 snr-7 rpap-2 Y57G11C.1147 rplp-2.1 hrpa-1 spg-7 C26E6.12 ran-3 rpc-2 mdt-15 C16C8.4 fars-1 his-64 vab-2 K12H4.5 apc-11 npp-7 stip-1 D1046.18 hbl-1 sdha-2 nxt-1
icd-2 gop-3 rps-7 vha-9 rnt-1 lnkn-1 repo-1 hpl-2 gldi-1 kle-2 chs-1 atp-3 tba-4 R53.4 gsa-1 rme-8 F29B9.11 F35G12.5 mrpl-10 pha-4 ZK1127.4 Y48A6C.6 rpl-12 pbs-1 egl-45
pat-4 isw-1 his-47 efl-1 glp-1 gna-2 hmg-20 his-52 zmp-2 copg-1 bop-1 lpd-5 F59E12.3 gdi-1 arf-5 C09G4.4 ndub-6 src-2 nduf-7 eif-3.B smgl-2 rfc-1 K05C4.2 ddx-23 mrps-23
ril-1 rrsr-1 Y51A2A.4 K07E1.1 vha-16 mes-2 uaf-2 hsr-9 rpa-1 nuo-1 dpy-22 mrps-35 sor-1 inx-3 ant-1.4 pas-6 sec-24.2 C31H5.6 F57B9.8 trd-1 bud-31 mrpl-40 swsn-3 T07F8.4 pbs-3
mog-2 riok-1 tni-3 gon-1 unc-52 rnp-7 npp-20 vha-14 rab-5 sec-61.A pmt-1 ccr-4 sti-1 egl-43 ggtb-1 dhhc-6 rpl-18 eef-1A.2 grl-10 gls-1 sqv-4 mlt-2 cyn-12 sec-23 set-16
epi-1 his-49 F01F1.11 rpl-36 mrpl-37 sar-1 atp-2 gogo-1 chc-1 dcn-1 ins-17 col-131 vha-19 clpf-1 hinf-1 let-765 cmd-1 ser-3 unc-22 imb-3 mcm-5 pdcd-2 K07A12.5 pbs-5 fbf-2
trcs-2 ints-5 T26A8.4 let-611 rpl-36A mog-5 prp-31 rnr-1 srpa-68 Y77E11A.7 hgrs-1 swsn-9 klp-16 sna-2 nasp-1 lin-12 W05F2.3 H06I04.3 npp-2 ife-1 cox-4 snr-5 ule-1 uaf-1 gld-2
T23G7.2 col-35 eif-2beta kbp-4 Y48G1C.8 inx-8 rpl-11.1 chtl-1 nspb-5 cir-1 sas-5 skr-2 rsp-3 mdt-6 itr-1 ostd-1 npp-10 tads-1 gpc-2 T02H6.11 eps-8 rpl-4 K01D12.7 pbs-4 tct-1
cdgs-1 taf-1 rpsa-1 tofu-7 puf-3 vit-5 eif-2Bdelta rab-10 rsp-1 arp-11 isy-1 vha-4 F33D11.10 rfp-1 stl-1 egl-18 arx-5 snrp-200 tsn-1 his-58 ubc-1 rpl-24 wbp-2 F33E11.2 rbmx-2
rpb-8 erh-2 rps-16 cdk-1 cdc-48.2 ppfr-4 F54C9.9 mrpl-32 vhp-1 nmy-2 glit-1 ddb-1 tat-5 let-607 maph-1.1 aps-1 rbm-22 xpo-2 rars-1 his-32 cyp-42A1 F10E9.5 tag-151 ndus-8 vha-11
rpl-10a C06E4.6 flr-1 act-5 his-8 nuo-6 tsr-1 enpl-1 F37A4.5 gfat-2 ostb-1 apm-1 cpar-1 R05D3.8 rps-10 ceh-6 ctps-1 F01G10.9 fasn-1 rbm-34 his-54 gld-3 let-70 ears-2 peb-1
pbs-2 T24C4.5 nekl-2 eif-3.E his-10 nep-16 ndua-13 F21D5.7 lin-59 eas-1 cdc-48.1 blmp-1 rpt-4 jun-1 aps-3 prp-17 smo-1 gpr-1 F45F2.9 wrm-1 uri-1 bcas-2 rei-2 mep-1 cyk-1
gpb-1 mapk-15 smgl-1 atad-3 sop-3 pnk-1 egl-30 nspb-2 mcm-4 F26E4.4 ifg-1 alg-2 mca-2 lsm-7 mig-22 C02F5.12 apb-1 rps-12 cdc-37 sftd-3 F56D2.2 eef-1A.1 pabp-2 let-526 pat-3
fncm-1 perm-3 eef-2 let-767 san-1 bub-1 hcp-6 ego-1 rpn-6.1 usp-39 btb-19 B0511.6 acn-1 F44E5.1 fdps-1 C36B1.14 eef-1G nud-1 clk-2 F37A4.6 mrps-9 srxa-10 uba-2 efn-3 tost-1
his-27 ZK1248.11 rpl-5 haps-1 hsp-1 apc-2 lin-41 ndub-3 vps-37 rpl-19 rtfo-1 let-92 vha-18 set-2 unc-32 sqv-5 rpl-38 rab-11.1 F59C6.12 vgln-1 daf-2 mrpl-23 gtf-2F1 rps-5 nhr-49
dnsn-1 gfi-2 cox-6B dlst-1 rpt-5 irx-1 ftt-2 rha-2 lam-1 apc-1 nkb-1 perm-4 nos-2 end-1 wsp-1 his-66 atp-4 dad-1 hsp-4 K09E4.1 lmn-1 skr-1 gldi-7 rsr-1 F40F8.11
hpo-18 mog-4 mdt-8 Y87G2A.1 his-51 sdz-24 rpl-14 clec-171 rnp-6 copb-1 snap-1 exos-3 pole-3 mcm-7 R144.11 F55C12.19 mes-6 C32D5.10 kars-1 F48G7.7 R10E4.6 cct-3 ndub-10 rpb-6 sftb-1
tlk-1 T20B12.3 him-1 orc-1 mag-1 thoc-5 F33D4.6 ceh-18 abce-1 ZC434.4 his-5 tbg-1 rpc-1 rab-11.2 trr-1 cdt-1 mig-38 cars-1 B0280.17 ben-1 act-1 ptr-23 rps-18 pbs-6 lipt-1
pri-1 ran-4 lin-66 sfa-1 K11H12.3 pro-2 lin-37 nhr-67 nhr-44 Y54E10BL.1 abcf-1 rho-1 plc-3 egg-4 scpl-4 C36E6.2 T01H3.2 rps-19 oops-1 hlh-12 F23H11.2 pals-26 sqst-5 ncbp-2 unc-73
F13H8.2 tag-267 rbx-1 tfg-1 Y48B6A.13 ufd-1 F10E9.4 ndub-8 tln-1 dars-2 cyk-7 dnj-22 nhr-8 garr-1 ZK686.3 mlc-2 dre-1 srh-215 kdp-1 gsk-3 hda-1 cdl-1 mrps-27 aps-2 csc-1
his-38 rpl-34 fkh-6 pat-2 F47G4.4 ceh-60 egl-27 paxt-1 vit-4 pie-1 ant-1.3 zfp-2 rps-14 T01C3.11 D2096.11 rps-28 ksr-1 unc-15 lpd-6 ncbp-1 rpb-5 R186.3 icd-1 skp-1 asg-1
his-31 lpd-7 F23H11.5 F11A10.5 teg-4 mup-2 rab-1 efn-4 ZK632.2 gon-14 paa-1 F59E12.17 let-858 yju-2 cap-1 ucr-1 sftb-2 F56F11.4 clsp-1 egl-15 prp-6 ribo-1 sluh-7 Y61A9LA.10 wee-1.3
ZK686.1 sld-2 utp-11 pas-3 prpf-4 snr-6 csr-1 gars-1 cyk-4 his-33 gsox-1 stt-3 ntl-3 par-6 trhr-1 fnta-1 rpb-11 ubc-9 utp-14 rpl-39 pyp-1 nlp-48 lin-40 bet-1 C50F4.6
T11G6.5 hsf-1 lig-1 kbp-1 gei-4 rpl-3 unc-112 cct-8 emb-5 prp-38 gck-3 mpk-1 npp-1 F45G2.8 sbp-1 T24H7.8 T08D2.5 elb-1 rpn-7 eif-4A3 knl-3 appg-1 dars-1 ceh-86 rpb-7
gfat-1 sumv-2 pad-1 tat-4 acs-1 atx-2 ZC317.7 egg-6 prp-21 mog-7 lars-1 ccm-3 cki-1 C42C1.3 C25A1.16 ubq-2 ada-2 ral-1 csn-2 eftu-2 egl-8 copd-1 ipgm-1 ddx-10 T26G10.1
his-63 ekl-1 prp-19 rps-2 puf-11 Y95B8A.4 C49A9.9 swd-2.2 ned-8 his-41 rpl-23 sly-1 exos-9 cyc-2.1 dld-1 mrps-14 rpl-23A.1 snr-4 T28D6.6 gspd-1 hrpr-1 his-6 let-522 copb-2 act-4
cdk-8 col-84 paqr-2 sam-4 ceh-24 czw-1 E02H1.1 E02H9.3 his-24 his-56 eat-6 eif-3.C enol-1 unc-37 phkg-1 szy-4 cbp-1 col-48 his-65 his-48 pri-2 mfap-1 mrpl-50 F55F8.3 Y48G8AL.7
spe-15 pab-1 arx-3 bud-13 prp-9 cpsf-1 mcm-6 rps-15 timm-23 let-653 R02F2.7 nhr-25 cdc-25.1 Y54F10AR.1 ceh-27 rps-23 F27C1.3 his-59 gip-2 ndk-1 cdc-6 orai-1 his-14 C05C8.7 ints-4
btb-20 gld-1 ykt-6 idha-1 tam-1 dpy-30 cdk-11.1 T12F5.2 cct-7 vps-11 nog-1 his-18 ekl-4 dhc-1 let-502 evl-18 homt-1 mrps-18C cmtr-1 mcd-1 pqn-80 ant-1.1 dli-1 rike-1 sco-1
nhr-6 ccct-1 K12H4.3 his-13 C16D2.1 rsp-8 abi-1 lit-1 pkg-2 plk-2 lam-2 nduf-2.2 got-2.1 pdha-1 rpt-1 bckd-1B mtr-4 K07F5.12 lpin-1 tcer-1 rnr-2 his-7 rpb-2 rbm-39 ran-2
sap-49 sex-1 fos-1 vha-2 his-40 rhgf-3 gpr-2 etr-1 eif-3.D him-14 pes-8 cfim-1 mrpl-30 his-28 thoc-2 nfs-1 mltn-3 kbp-3 dss-1 kin-3 his-50 ama-1 egg-3 sna-3 ruvb-1
erfa-3 rpl-11.2 ldb-1 spe-26 his-68 fbn-1 nifk-1 cogc-4 smc-3 spk-1 set-33 cpg-8 rpl-8 his-42 tbb-2 F48G7.8 ptr-24 lin-35 R151.8 let-49 rpl-13 sun-1 Y51H7C.41 plk-1 sdhb-1
chaf-2 inx-14 C15A11.2 zfh-2 C48B6.2 ham-3 htz-1 mlh-1 mrpl-22 his-20 try-12 pcf-11 dyci-1 wbp-4 dve-1 ace-4 rab-18 syf-1 ntl-2.1 his-19 cbp-3 swsn-4 vha-12 his-37 rps-17
kin-10 nhr-269 mrps-10 deb-1 rps-3A cap-2 kin-20 nol-56 nhr-80 rps-20 perm-1 rps-6 plc-1 npp-4 rpt-3 rps-11 his-22 tin-44 lsm-5 agef-1 K01D12.15 cacn-1 unc-78 nra-2 hmg-1.2
dlg-1 kin-2 ify-1 aars-2 snpc-1.1 sams-5 figl-1 act-2 let-630 nola-3 F34D10.3 mltn-4 Y75B8A.7 rsp-6 cox-6C rpl-10L fib-1 sca-1 nduf-11 nduf-9 F01G4.6 hsp-60 C24F3.2 prp-8 unc-59
ula-1 elt-2 ddx-15 atp-5 cls-1 gld-4 tif-1A tra-1 pat-10 rbm-42 rpl-18A yars-2 pod-1 W05F2.4 use-1 rme-2 skr-17 inx-13 fbxb-41 F13C5.2 cts-1 mrps-28 cdc-48.3 ruvb-2 mrps-17
tpxl-1 zen-4 fat-7 cbp-2 mac-1 ceh-43 frh-1 nol-16 snap-29 gst-25 csn-5 tba-2 chk-1 Y71H2AM.20 mec-7 dxbp-1 let-60 T07A9.14 hmgs-1 vps-4 larp-1 ccf-1 pry-1 byn-1 unc-60
tba-1 Y10G11A.1 hars-1 efr-3 C46G7.1 pas-5 unc-108 klp-19 pgm-3 T23D8.3 lotr-1 atp-1 cbd-1 his-26 csnk-1 patr-1 sec-16A.1 Y71A12B.10 elt-1 mat-1 his-45 ptp-3 lin-13 dnc-1 lin-45
ndc-80 cus-2 mbk-2 aos-1 smr-1 his-4 F52C6.3 rpl-15 gex-3 tpst-1 rga-3 mek-2 hda-2 sams-1 mdt-10 R186.8 ani-2 his-15 his-72 his-2 rpl-9 tbx-33 his-69 hsp-3 let-716
asg-2 sem-5 rnf-113 syx-5 pcn-1 cdk-12 his-67 ire-1 rps-8 spd-5 rha-1 W04B5.5 F52D10.2 eif-2Bgamma aco-2 ubq-1 rps-3 snrp-3 his-46 pab-2 dcr-1 lpd-9 air-2 snu-66 dpl-1
lin-3 asb-1 cyd-1 ife-5 fust-1 K07F5.14 usp-48 F22B3.8 glp-4 leo-1 mrps-12 rog-1 fath-1 mrpl-45 ppm-1.G noah-2 Y49F6B.2 csn-1 dnj-21 eif-2Bbeta aipl-1 rpl-23A.2 air-1 F40F8.5 atln-1
sys-1 eif-6 gasr-8 rnp-5 nuo-3 snr-2 knl-2 unc-18 E02D9.1 E03H4.8 spd-2 E04F6.4 snr-1 cct-1 pas-4 ulp-2 rpl-26 hsp-90 eif-3.I M04F3.2 ekl-7 ndub-2 hel-1 ect-2 act-3
his-9 C14C11.2 plrg-1 sna-1 rps-13 prp-4 rars-2 ptr-4 pbrm-1 smk-1 nars-1 F48G7.5 ppk-1 fat-6 C36A4.4 ifet-1 M116.5 hmgr-1 hlh-1

Gene list: sterile WBPhenotype:0000688
